Organism: Rattus norvegicus
Source: miEAA, GO Annotations indirect mature

microRNAs (1):
rno-miR-29b-3p

microRNA set: negative regulation of histone H3-K9 methylation (GO:0051573)
